LINC02525
Homo sapiens, Enrichr library lncHUB lncRNA Co-Expression

Set type: genes whose expression correlates most with the named gene across public RNA-seq samples
Resource: https://amp.pharm.mssm.edu/lnchub/

Genes (100):
IGSF11, FARP2, TYR, GPR137B, PRDM7, GPR143, TP53TG3D, CAPN3, BTN2A2, FOXD3, SRGAP2, RHOQ, SLC45A2, OPN1SW, PAX3, SDCBP, ACOT7, BIN3, LZTS1, SLC35B2, TRIM51, MYO5A, FBXO7, MC1R, CEP295NL,
TP53TG3, SNCA, MMP17, NSG1, ALX1, EXTL1, VAT1, HPS4, MOK, SH3TC2, FCRLA, S100B, MYEF2, CA14, ST3GAL6, PMEL, TP53TG3F, TP53TG3B, MFSD12, SLC6A15, EDNRB, WIPI1, CLCN7, IRF4, TRIB2,
EMP3, PIR, PPT2-EGFL8, GYPC, ZNF280A, PARVB, HPS5, PLOD3, PIGF, SHC4, SLC24A5, RENBP, SLC35B4, POLR3G, PSEN2, C10orf90, PHACTR1, AGPAT1, SERPINE2, AP1S2, TEKTIP1, MLANA, RGS20, CDK2, FMN1,
TP53TG3C, ABCD1, PACSIN2, ANXA5, MIA, ARHGEF11, SOX10, ETV5, CHCHD6, OSTM1, STX7, TRPV2, PPT2, RANBP10, TP53TG3E, MIA-RAB4B, MITF, PRAME, ROPN1, CNIH3, ENTHD1, TFAP2A, CYTH3, ABL2, DSTYK
